Organism: Drosophila melanogaster
Source: FlyBase phenotype annotations (phenotypic class, or the anatomical structure affected)

Genes whose perturbation gives this phenotype (1):
- tsr (twinstar): tsr<2> PMID:8522587; tsr<1> PMID:8522587

Phenotype: meiotic prophase II
